box C/D sno(s)RNA 3'-end processing
Drosophila melanogaster, Gene Ontology annotations

Any process involved in forming the mature 3' end of a box C/D RNA molecule.

Identifier: GO:0000494
Synonyms: box C/D RNA 3' end processing
Parent terms: is a sno(s)RNA 3'-end processing; is a box C/D sno(s)RNA processing
Aspect: biological process
Evidence codes: IBA biological aspect of ancestor

Genes annotated directly (2):
- Fib (Fibrillarin): involved in, IBA
- CG10909 (uncharacterized protein): involved in, IBA
